Factor: Nr2f2 (nuclear receptor subfamily 2, group F, member 2)
Species: Mus musculus
Database: ChIP-Atlas target genes
Method: ChIP-seq peaks within 1 kb of the transcription start site, averaged over public experiments; at most 1,000 genes are listed

Genes ranked by mean peak score (1000):
Guf1, Mrps28, Nr2c1, Cnot2, Tyw5, Maip1, Ado, Armh3, Baz1b, Atp5f1e, Armc8, Hikeshi, Usp37, Cnot9, Akap11, Trmt2a, Ranbp1, Tti1, Rprd1b, Nol7, Ndufs8, Cycs, Coq7, Chchd1, Sdha,
Ccdc127, Szt2, Med8, Asxl1, Srp54a, Trip12, Fbxo36, Mrpl11, Napa, Rpl27, Isca1, Pold3, Cyb5r4, Hacl2, Eri3, Pam16, Stk11, Prpf40a, Arl6ip6, Dedd, Pcca, Atg10, Afg2a, Nudt6, Armc1,
Hspe1, Hspd1, Acbd3, Smyd5, Rbks, Babam2, Ndufs1, Eef1b2, Serac1, Gtf2h5, Mief1, Ndufb1, Cpsf2, Eprs1, Tomm70a, Ctsz, Tmem259, Srp54c, Srp54b, Tom1l2, Drc3, Ubc, Wdr77, Atp5pb, Nop53,
Oxa1l, Tpr, Odr4, Rps3a1, Pyurf, Rbm4b, Ibtk, Tmem248, Wtap, Manea, Cluh, Cenatac, Clk3, Nelfcd, Tent2, Snrpf, Cand1, Zbtb40, Zfp513, Kdm2a, Smim20, Smarcd2, Prdm2, Atp5mc2, Dnajc11,
Josd1, Fkbp5, Sbno2, Dusp28, Ggnbp2, Sspn, Parl, Sap18b, Sap18, Tyw3, Cryz, Dtx4, Smndc1, Ndufa2, Ik, Asmt, Senp1, Pfkm, Pspc1, Wdr12, Carf, Plk2, Mbnl1, Pibf1, Dis3,
Aurkaip1, Shc1, Cks1b, Atp5mj, Stard6, 4930503L19Rik, Prr3, Gnl1, Mllt10, Cnot8, Zfand2a, Mtx3, Gcc2, Tbcd, Cox17, Pex2, Zfp672, Nr2c2, Otulin, Etfa, Ankrd11, Mrpl45, Ndufaf4, Zmym5, Hectd2,
Tbc1d22a, Gpr107, Klhdc8b, Ccdc71, Naa50, Atp6v1a, Dhx35, Tbrg4, Ndufb7, Tha1, Tomm20, Rad50, Bsdc1, Iffo1, Rnf6, Golga4, Tmem198b, Dnajc14, Cox8a, Mtpap, Ube2q1, Tbpl1, Arcn1, Thumpd3, Zhx1,
Haus1, Atp5f1a, Stt3b, Ppm1a, Ap5s1, Rnf5, Nudt15, Xrcc6, Desi1, Eps15, Smarca5, Ganab, Lmbrd1, Ube2g1, Col23a1, Pde8a, Taf2, Ube2f, Aars2, Rsbn1l, Txnl4a, Naa12, Mrpl16, Tmcc1, Zcwpw2,
Wdr7, Qsox2, Azi2, Mrpl4, Atic, Ppat, Paics, Washc1, Atp5mc3, Rps20, Rom1, Eml3, Saxo2, Efl1, Dph5, Oasl1, Casd1, Ube2i, Tab1, Prkacb, Thoc6, Hcfc1r1, Fasn, Osbpl1a, Rmnd5a,
Cox5b, Spring1, Rnft2, Kpnb1, Rbm12b1, Spg7, Ythdf3, Ist1, Snai1, Phf5a, Aco2, Zfp335, Exd1, Chp1, Churc1, Zfp438, Hspa5, Hmgn1, Glul, Zfp280b, Zswim3, Acot8, Zc3h6, Nmnat3, Wbp4,
Elf1, Cep120, Zfp827, Sf3b3, Cog4, Rpl34-ps1, Rpl34, Gtf2i, Afg1l, Letmd1, Xpnpep3, Dync2i2, St13, Chrac1, Slx4ip, Mkks, Ptp4a2, Tpcn1, Drc10, Vmac, Ndufa11, Pdp1, Dnajc27, Pmf1, Togaram1,
Klhl28, Vwa8, Uqcrq, Wdsub1, Ubac2, Tbc1d9b, Ric8b, Cdip1, Atp6v1c1, Tle6, Tomm40, Abracl, Smc5, Zfp326, Phf1, Fth1, Fam13a, Lsm1, Bag4, Zfp1, Rps29, Stard7, Rock2, Ddost, Zmym2,
Uqcrc1, Uspl1, Mrps9, Rpl3, Ptgr2, Arfip1, Hacd1, Arih1, Napepld, Kansl2, Mul1, Kat7, Septin2, Hdlbp, C1qbp, Usp20, Mbd3, BC005624, Med16, Nudcd2, Hmmr, Rfc4, Grpel1, Thumpd2, Frg2f1,
Foxj3, Ddhd1, Tle1, Hmbs, Ssbp2, Phf14, Coxfa4, Dnaja2, Ogdh, Bcl2l1, Uhrf2, Slc35f5, Phactr2, Arhgap12, Mfn2, Tmem260, Ppm1d, Commd3, Slc25a39, Kdg4, Dnajc19, Scoc, Slc30a9, Tmem135, Zfp787,
Selenoi, Mettl25, Ccdc59, Shld1, Mbd2, Rps6kc1, Cox5a, Mettl23, Gpcpd1, Nsun3, Scaf1, Atf1, Hint3, Dpp9, Zfp689, Rpl24, Psma3, Afdn, Chic2, Susd6, Dleu7, Tubb6, Pcbp1, Pold1, Rrn3,
Ap1b1, Zfp617, Naxd, Mfap3, Fam114a2, Zfp157, Synj1, Uba6, Ctsl, Otud7b, Slc5a6, Atraid, Slc25a4, Malsu1, Gmnn, Seh1l, Fads3, Rsl24d1, Zfp207, Rmdn2, Cln8, Rcbtb2, Pabpc1, Clk4, BC049762,
Nck1, Arsb, Nap1l4, Aldh2, Chchd3, Sox8, Zdhhc7, Tfdp2, Golga5, Pkm, Pkig, Patz1, Zcchc8, Mapk1, Srcap, Pan2, Nrbf2, Hsd17b8, Tor1aip2, Tor1aip1, Rnf213, Calu, Slmap, Nectin1, Atp6v0b,
Ercc6l2, Yars1, S100pbp, Kin, Foxk2, Atp5f1c, Cyp2u1, Uri1, Trappc2b, Nudt9, Hibadh, Arih2, Slc35d1, Mrpl42, Arl4c, Senp7, Anapc5, Unc50, Sod2, Coa5, Oxnad1, Dph3, Klf3, Srsf2, Mfsd11,
Rita1, Naca, Ddx54, Tmem53, Ppp1r10, Mrps18b, Armh1, Rpl11, Bltp1, Hagh, Fahd1, Rbm12b2, Gtf2a2, Camta2, Cisd3, Rnf44, Zfp706, Phax, Aldh7a1, Ankrd10, Ndufv3, Ilrun, Pla2g6, Acad12, Ergic3,
Ap1g1, 6430550D23Rik, Lsp1, Ddx5, Cep95, Zfp655, Itga5, Nek2, Rpl15, Nkiras1, Eva1b, Slc44a1, Gabrd, Bpnt2, 2310057M21Rik, Ankrd40, Mmaa, Smu1, Sart3, Palld, Iscu, Zgpat, Micos10, Coa7, Arfrp1,
Sipa1, Wwc2, Got2, Cyth1, Dipk2a, Phactr4, Mrps15, Elp5, Ctdnep1, Slc3a2, Eif3a, Atrip, Nagk, Shoc2, Bbip1, Galnt11, Mrps30, Ccdc91, Amz2, Zyx, H4f16, Pafah1b2, Ppdpf, Nr1d2, Zfp367,
Adck1, Hic2, Ccdc66, Tma7, Ccdc51, Rhoc, Sugct, Mplkip, Tiparp, Caprin1, Rcc1l, Runx1t1, Hspa9, Ebag9, Agps, Oxsm, Sp2, Gpatch2l, Rnps1, Mpzl3, Prkaca, Exosc5, Bfar, Bckdha, Tmem268,
Rnf14, Timm17a, Snap25, Rab11fip2, Zfp128, Rab8a, Fank1, Dhx32, Agk, Taok3, Tesk1, Slc25a36, Ptpmt1, Zc3h11a, Zbed6, Vapa, Snx19, Fam193b, Zfp768, Dicer1, Qtrt2, Ccdc191, Wbp11, Ulk2, BC049715,
Msra, Tmem198, Coq3, Chpf, Morc2a, Chka, Ppm1b, Fzd4, Khdrbs1, Txnrd2, Cox18, Comt, Uqcc6, Kif6, Scpep1, Rpl7, Rdh10, Tbc1d17, Akt1s1, Nek9, 2300009A05Rik, Usf2, Serping1, Pigv, Zfp661,
Vps13b, Pprc1, Pcnx4, Mrps5, Suclg2, Kank2, Fubp3, Cetn3, Ubxn8, Ggt5, Nrep, Haus4, Zfp442, Tgfbrap1, AI597479, Mapkap1, Med23, Gpd2, Ets2, Vps54, Egr1, Zbtb37, Gabpb1, Eno1, Paxip1,
Drc8, Wdr43, Serp1, Erlec1, Eif2a, Asb3, Hnrnpdl, Hhat, Enoph1, Msh2, Zfp386, Mios, Zfpm1, Sec24a, Arfgef2, Naa20, Mcfd2, AW549877, Tmem143, Syngr4, Chst14, Rufy1, Ccdc85b, Zfp292, Crnkl1,
Cfap61, Zwilch, Rpl4, Atxn2, Rcbtb1, Mesd, Pak4, Wwtr1, Zranb2, Spcs1, Glt8d1, Chd8, Ehmt1, Ccdc142, Ttyh3, Narf, Etv6, Dtd1, Plscr1, Ascc2, Spsb1, Rbm27, Ndufc1, Atad2, Prelid3b,
Hoxc10, Hif1an, Tmem129, Tacc3, Irak3, Tdrd3, Enpp4, Mapk6, H4c14, Vdac2, Slc60a2b, Zfr, Naa40, Repin1, Fignl1, Homer3, Phc2, Ptk7, Nup62, Il4i1b, Atf5, Plscr3, Lyrm4, Fars2, Birc3,
Rcl1, Ankrd28, Atp5po, BC034090, Tbkbp1, Plag1, Ssr3, Mlycd, Spart, Ankrd39, Setx, Abhd10, Psen1, Ttk, Sik3, Zfp106, Pym1, Psap, Il6st, Sfi1, Bcl2l13, Hadhb, Hadha, Tial1, Decr1,
Atat1, Ptcd3, Polr1a, Rrp1, Zcchc3, 6820408C15Rik, Klhl22, Timmdc1, Cacna1h, Zfp64, Tmem201, Endov, Nr3c1, Thoc2, Cox20, Mdm4, Mat2b, Adsl, Map2k7, Pcbp2, Cdk13, Ankrd37, Mdfic, Timm13, Fbrsl1,
Lysmd4, Dnajb9, Snrpb, Gcn1, Cnr1, Abhd1, Fbxl19, Hmg20b, Cavin3, Tcf4, Gspt1, Ric1, Lrrc49, Fam32a, Yif1b, Cables2, Gab1, Rdh14, Nox4, H2-DMa, Edem3, Brd2, Snx17, Eif2b4, Pomt2,
Gstz1, Kctd12, Timm23, Parg, Bag3, R3hcc1l, Mta2, Ndst1, Lekr1, Ctbp2, Tpmt, Kdm1b, L2hgdh, Dmac2l, Ptpa, Focad, Crat, Smim10l1, Asb7, Rps14, Asap3, Anln, Matcap2, Hps5, Gtf2h1,
Ap3m1, Adk, Zzz3, E2f3, Eif3m, Zpr1, Rnd3, Dlc1, Rmnd1, Glrx3, Dcph1, Urgcp, Mtmr10, Dennd6a, Tpt1, Tob2, Suclg1, Map3k14, Tef, Neu1, Acadm, Prdx1, Cuta, Rbbp6, Eif4ebp1,
Tmem126b, Tmem116, Pik3r4, Erp29, Dcp1b, Cds2, Tsen54, Caskin2, L3hypdh, Jkamp, Gpx4, Cdc42bpb, Rad23a, Birc6, Slc35e2, Cwc22, Atl3, Slc11a2, Zcchc7, Fndc3b, Arl2, Lsm8, Msantd2, Cadm4, Prdm10,
Ccn2, Tmem185b, Gm9222, Srsf7, Ptar1, Lmnb1, Vps51, Snapin, Hpcal1, Desi2, Usp2, Nyap1, Lyrm1, Dcun1d3, Dusp23, Calm1, Kmt5b, Pheta1, Gid8, Dido1, Usp32, Msto1, Hnrnpm, Extl3, Nelfa,
Mrm1, Tank, Arl10, Gaa, Bzw1, Nfe2l2, Zbtb43, Pola1, Mpc2, Dcaf6, B3gnt9, Zc3h4, Itgb1, Ubr4, Wdr82, Slc25a3, D5Ertd579e, Abi2, Dlat, Camk2a, Ccdc134, Nfyc, Zdhhc5, Csnk1g2, Pigx,
Cep19, Zgrf1, Lsm4, Larp7, Dnaja1, Cox6c, Azin1, Ten1, Limk2, Acox1, Rbm15, Tmem65, Swi5, Golga2, Slf2, Csnk1d, Ccl27a, Sdhaf2, Cpsf7, Nr2f2, Mapk8, Rsad1, Slc12a6, Opa3, Qdpr,
Yrdc, 1110065P20Rik, Arap1, Miip, Fv1, Atg2a, Lyst, Cdkl3, Ttc32, Spty2d1, Rnf157, Phf7, Lyrm7, Bap1, Zfp639, Srp72, Prmt6, Lmbr1, Gnb2, Ndufab1, Efs, Mtx2, Polr3d, Nuak1, Rcor2,
Alkbh7, Zkscan1, Cops7a, Phospho2, Cfap210, Dnaaf4, Vta1, Vars1, D17H6S56E-5, Selenos, Got1, Skil, Rcor3, Klhl9, Tpd52l2, Spata31f1d, Spata31f1c, Fam185a, Eloa, Ccdc146, Cflar, Hnrnpa0, Smim7, Myadm, Stox2,
Eif1ad, Banf1, Pdxk, Hspa12a, Gabpb2, Eno4, Prtg, Map4k3, Radil, Rassf3, Mpv17l2, Ndufb5, Mrpl47, Mrc2, Gm2237, Mtch1, Npc1, Eif1, Cavin1, Rrm2, Itsn1, Cryzl1, Coq10b, Trpm3, Crtc3
